Organism: Mus musculus
Source: miEAA, GO Annotations indirect mature

microRNAs (34):
mmu-miR-340-5p, mmu-miR-210-3p, mmu-miR-15a-5p, mmu-miR-466o-3p, mmu-miR-669a-3-3p, mmu-miR-181a-5p, mmu-miR-466l-3p, mmu-miR-466f-3p, mmu-miR-669c-3p, mmu-miR-126a-5p, mmu-miR-425-5p, mmu-miR-709, mmu-miR-1192, mmu-miR-27a-3p, mmu-miR-362-3p, mmu-miR-669o-3p, mmu-miR-495-3p, mmu-miR-669a-3p, mmu-miR-410-3p, mmu-miR-362-5p, mmu-miR-466q, mmu-miR-205-5p, mmu-miR-329-3p, mmu-miR-17-5p, mmu-miR-344d-3p,
mmu-miR-16-5p, mmu-miR-155-5p, mmu-miR-1912-3p, mmu-miR-466m-3p, mmu-miR-206-3p, mmu-miR-467f, mmu-miR-344e-3p, mmu-miR-669f-3p, mmu-miR-344-3p

microRNA set: negative regulation of dopaminergic neuron differentiation (GO:1904339)
